Monosomy 5p syndrome
Homo sapiens, Orphanet rare diseases and associated genes

A rare developmental defect during embryogenesis, resulting from partial or total deletion of the short arm of chromosome 5, classically characterized by a high-pitched, monotone, cat-like cry (cri du chat) present since birth, associated with varying degrees of intellectual disability, developmental delay, microcephaly, and facial dysmorphism.

Identifier: ORPHA:281
Parent terms: is a Syndromic epicanthus; is a Partial deletion of the short arm of chromosome 5 syndrome; is a Chromosomal anomaly with cataract

Associated genes (2):
- CTNND2 (catenin delta 2): role in the phenotype
- SEMA5A (semaphorin 5A): candidate gene tested, (not yet assessed)
